ACTN2
Homo sapiens, Harmonizome dataset Pathway Commons Protein-Protein Interactions

actinin, alpha 2. Alpha actinins belong to the spectrin gene superfamily which represents a diverse group of cytoskeletal proteins, including the alpha and beta spectrins and dystrophins. Alpha actinin is an actin-binding protein with multiple roles in different cell types. In nonmuscle cells, the cytoskeletal isoform is found along microfilament bundles and adherens-type junctions, where it is involved in binding actin to the membrane. In contrast, skeletal, cardiac, and smooth muscle isoforms are localized to the Z-disc and analogous dense bodies, where they help anchor the myofibrillar actin filaments. This gene encodes a muscle-specific, alpha actinin isoform that is expressed in both skeletal and cardiac muscles. Several transcript variants encoding different isoforms have been found for this gene. [provided by RefSeq, May 2013] (NCBI Entrez Gene Database, 88)

Link: http://www.ncbi.nlm.nih.gov/gene/88
Set type: interacting protein
Association: protein-protein associations from low-throughput or high-throughput protein-protein interaction data
Measurement: association by data aggregation

Genes (623):
AARS1, ABCD1, ACLY, ACOT8, ACTA2, ACTB, ACTG1, ACTG2, ACTN1, ACTN3, ACTN4, ADAM12, ADK, ADORA2A, AFG3L2, AGPAT5, AHCY, AIMP1, AKTIP, ALAD, ALDH18A1, ALDH1L2, ALDH2, ANG, ANKRD18A,
AP1B1, AP2B1, AP3B1, APEH, APPL1, ARHGAP4, ARHGEF2, ARHGEF7, ASH2L, ATAD1, ATAD3A, ATAD3C, ATG7, ATL3, ATP1A1, ATP1A2, ATP1A3, ATP1A4, ATP2A1, ATP2A2, ATP2A3, ATP2B1, ATP2B2, ATP2B3, ATP2B4,
ATP4A, ATP5F1A, ATP5F1B, ATP6V1A, ATP6V1B2, ATP6V1H, ATXN10, ATXN2, ATXN7, BABAM2, BAG6, BANK1, BUB3, BZW2, CACNA1A, CACNA1B, CACNA1C, CACNA1D, CACNA1E, CACNA1S, CACNA2D2, CACNA2D3, CACNB1, CACNB2, CACNB3,
CACNB4, CACNG2, CACNG4, CALM1, CAMK2A, CAMK2B, CAMK2D, CAMK2G, CAND1, CANX, CAP1, CAPN1, CAPN2, CAPZA1, CARD9, CARS1, CAT, CATSPER1, CATSPER2, CATSPER3, CATSPER4, CATSPERB, CATSPERD, CATSPERG, CBL,
CCT2, CCT3, CCT5, CCT6A, CCT7, CCT8, CDC37, CEP250, CHI3L1, CKAP4, CLGN, CLIC2, CLTC, CNGA1, CNGB1, CNOT10, CNOT11, CNOT3, COIL, COLGALT1, COPA, COPB1, COPB2, COPE, COPG1,
COPG2, CORO7, CPSF6, CPT1A, CSDE1, CSE1L, CSRP3, CSTF3, CTPS1, CTPS2, CUL4A, CUL4B, CYFIP1, CYFIP2, CYRIA, CYRIB, DARS1, DCTN2, DDB1, DDOST, DES, DHCR24, DHCR7, DHX15, DHX9,
DISC1, DLG1, DLG4, DLST, DNAJA1, DNAJA2, DNAJC9, DNM1, DNM1L, DNM2, DNM3, DOCK8, DPYSL2, DYNC1I2, DYNC1LI2, DYSF, EEF1D, EEF1G, EEF2, EFTUD2, EIF3B, EIF3D, EIF3F, EIF3H, EIF4A1,
EIF4A2, EIF4G1, EIF4G3, ELMO2, EPS8L1, ERBIN, ERGIC3, ERLIN1, ERLIN2, ESYT1, ESYT2, EXOC5, FAF2, FAR1, FASN, FBXL22, FDFT1, FKBP1B, FKBP8, GALK1, GARS1, GART, GFPT1, GFPT2, GMPS,
GNA12, GNA13, GNAI2, GNAI3, GNAL, GNAO1, GNAS, GNAT3, GRIA1, GRIA2, GRIA3, GRIA4, GRIN1, GRIN2B, GRK2, GRK3, H1-0, H1-2, H1-3, H1-6, H2AC13, H2AX, H2BC5, H4C6, HADHA,
HADHB, HARS1, HAT1, HEATR3, HNRNPA2B1, HNRNPC, HNRNPD, HNRNPH1, HNRNPM, HNRNPR, HRAS, HSP90AA1, HSP90AA2P, HSP90AA4P, HSP90AB1, HSP90AB2P, HSP90AB4P, HSP90B1, HSPA9, HSPD1, HTR3A, HTR3B, HTR3C, HTR3D, IARS1,
IDH1, IDH2, IGSF8, IKBIP, IKBKB, IKBKG, ILKAP, IMMT, IMPDH2, IPO5, IPO7, IPO8, IPO9, ITGB2, ITGB3BP, ITPR1, ITPR2, ITPR3, KARS1, KAT2B, KCNA4, KCNA5, KCNN2, KCTD12, KHSRP,
KIF5A, KIF5B, KIF5C, KLC1, KPNB1, KRT17, KRT18, KRT8, KTN1, LANCL1, LARS1, LCP1, LDB3, LMAN2, LMNA, LPCAT1, LPCAT2, LRP12, LRPPRC, LRRC7, LRRC8C, M6PR, MAPK1, MARS1, MAST2,
MCM2, MCM4, MCM6, MCOLN1, MCOLN2, MCOLN3, MED14, MOGS, MSH2, MTA2, MYBPC2, MYH11, MYH13, MYH2, MYH3, MYH7, MYH9, MYL12A, MYL3, MYLK2, MYO1E, MYO1F, MYOM2, MYOZ1, MYOZ2,
MYOZ3, MYPN, NCAPG, NCKAP1L, NCOA1, NCOA2, NCOR1, NCSTN, NDUFS1, NEK9, NIBAN1, NOMO1, NONO, NOS3, NPM1, NR1H4, NR1I2, NRDC, NRIP1, NSF, NUCLEOLIN, OGDH, OGDHL, OLA1, OPLAH,
ORAI1, OTULINL, P2RX1, PABPC1, PABPC3, PABPC4, PAICS, PALLD, PCBP1, PCBP2, PDCD6IP, PDHA1, PDHB, PDIA6, PDLIM1, PDLIM3, PDZD11, PFKL, PFKP, PHGDH, PKD2, PLAA, PLIN3, PLOD1, PLS1,
PLS3, POLD1, PPA2, PPP1CA, PPP1CB, PPP1CC, PPP2CB, PPP2R2A, PPT1, PRKACA, PRKACB, PRKAG1, PRKCD, PRKDC, PRMT1, PRMT5, PRR4, PSMA3, PSMC3, PSMC4, PSMC5, PSMC6, PSMD1, PSMD11, PSMD12,
PSMD13, PSMD14, PSMD2, PSMD3, PSMD6, PSMD7, PTK2B, QARS, RALY, RARS1, RAVER1, RBBP4, RNH1, RNPEP, RPL35, RPLP0, RPS3, RPS6KA1, RPS6KA2, RPS6KA3, RRM1, RXRA, RYR1, RYR2, RYR3,
SART3, SCAMP3, SCCPDH, SCFD2, SCYL1, SDHA, SEC23B, SEC63, SELE, SERPINB8, SERPINH1, SF3A1, SFXN3, SH3BP1, SLC10A1, SLC10A2, SLC10A6, SLC12A1, SLC12A2, SLC12A3, SLC13A1, SLC13A2, SLC13A3, SLC13A4, SLC13A5,
SLC17A1, SLC1A1, SLC1A2, SLC1A3, SLC1A5, SLC1A6, SLC1A7, SLC20A1, SLC20A2, SLC22A15, SLC22A16, SLC22A4, SLC22A5, SLC23A1, SLC23A2, SLC24A1, SLC24A2, SLC24A3, SLC24A4, SLC24A5, SLC25A12, SLC25A13, SLC25A24, SLC28A1, SLC28A2,
SLC28A3, SLC34A1, SLC34A2, SLC34A3, SLC38A1, SLC38A2, SLC38A3, SLC38A5, SLC3A2, SLC4A10, SLC4A8, SLC5A1, SLC5A11, SLC5A2, SLC5A3, SLC5A4, SLC5A5, SLC5A6, SLC5A7, SLC5A8, SLC5A9, SLC60A2, SLC6A1, SLC6A11, SLC6A12,
SLC6A13, SLC6A14, SLC6A15, SLC6A19, SLC6A2, SLC6A20, SLC6A3, SLC6A5, SLC6A6, SLC6A7, SLC6A8, SLC6A9, SLC7A5, SLC7A6, SLC7A7, SLC8A1, SLC8A2, SLC8A3, SLC9A1, SLC9A2, SLC9A3, SLC9A4, SLC9A5, SLC9B1, SLC9C2,
SMARCB1, SNAPIN, SNW1, SQOR, SRI, SRPRA, SSX2IP, ST7, STAT3, STIM1, STXBP2, SUMO1, SUMO3, SUN2, SURF4, SYNCRIP, SYNPO2, TARS1, TCAP, TECR, TGIF2LY, TIMM50, TMPO, TNN, TNPO1,
TNPO2, TPCN1, TPCN2, TPM1, TPP1, TRAP1, TRDN, TRIM28, TRIP13, TRPA1, TRPC1, TRPC3, TRPC4, TRPC4AP, TRPC5, TRPC6, TRPC7, TRPM1, TRPM2, TRPM3, TRPM6, TRPM7, TRPM8, TRPV1, TRPV2,
TRPV3, TRPV4, TRPV5, TRPV6, TSC2, TTN, TUBA4A, TUBAL3, TUBB1, TUBB2A, TUBB3, TUBB4A, TUBB8, TUFM, TULP3, UBA1, UBA7, UBC, UBE3C, UQCRC2, USP15, USP42, UTRN, VARS1, VASP,
VCL, VCP, VDAC2, VIM, VPS35, WASHC5, WDR77, XPO1, XPO4, XPO7, XPOT, XRCC4, XRCC5, XRCC6, YWHAE, YWHAG, YWHAH, YWHAQ, YWHAZ, ZMPSTE24, ZNF446, ZWILCH, ZYX
